Organism: Drosophila melanogaster
Source: Alliance of Genome Resources disease annotations
Evidence codes: IEA electronic annotation

Associated genes (38):
- oxt (peptide O-xylosyltransferase): implicated via orthology, IEA based on Xylt2 (Mmu)
- Spn31A (Serpin 31A): implicated via orthology, IEA based on Agt (Rno)
- Oseg2 (Outer segment 2): implicated via orthology, IEA based on ift172 (Dre)
- CG13284 (uncharacterized protein): implicated via orthology, IEA based on IFA38 (Sce)
- Delta (delta): marker via orthology, IEA based on Dll4 (Rno)
- Spn28Da (Serpin 28Da): implicated via orthology, IEA based on Agt (Rno)
- Spn88Eb (Serpin 88Eb): implicated via orthology, IEA based on Agt (Rno)
- CG31809 (uncharacterized protein): implicated via orthology, IEA based on IFA38 (Sce)
- Spn28F (Serpin 28F): implicated via orthology, IEA based on Agt (Rno)
- Spn43Aa (Serpin 43Aa): implicated via orthology, IEA based on Agt (Rno)
- Nos (Nitric oxide synthase): marker via orthology, IEA based on Nos3 (Rno)
- CtsB (Cathepsin B): marker via orthology, IEA based on Ctsb (Rno)
- CrebB (Cyclic-AMP response element binding protein B): marker via orthology, IEA based on Atf1 (Rno)
- Pkd2: implicated via orthology, IEA based on PKD2 (Hsa), pkd2 (Dre)
- Spn38F (Serpin 38F): implicated via orthology, IEA based on Agt (Rno)
- GCS2alpha (Glucosidase 2 alpha subunit): implicated via orthology, IEA based on GANAB (Hsa)
- Spn55B (Serpin 55B): implicated via orthology, IEA based on Agt (Rno)
- Myc (Myc): marker via orthology, IEA based on Myc (Rno)
- CG31810 (uncharacterized protein): implicated via orthology, IEA based on IFA38 (Sce)
- ktub (king tubby): implicated via orthology, IEA based on Tulp3 (Mmu)
- Klp64D (Kinesin-like protein at 64D): implicated via orthology, IEA based on Kif3a (Mmu)
- Stam (Signal transducing adaptor molecule): implicated via orthology, IEA based on stam-1 (Cel)
- Atg6 (Autophagy-related 6): marker via orthology, IEA based on Becn1 (Rno)
- spidey (spidey): implicated via orthology, IEA based on IFA38 (Sce)
- Spn28B (Serpin 28B): implicated via orthology, IEA based on Agt (Rno)
- mTor (mechanistic Target of rapamycin): marker via orthology, IEA based on Mtor (Rno)
- Sod1 (Superoxide dismutase 1): marker via orthology, IEA based on Sod1 (Rno)
- Spn42Dc (Serpin 42Dc): implicated via orthology, IEA based on Agt (Rno)
- Galphas (G protein alpha subunit s): marker via orthology, IEA based on Gnas (Rno)
- Sod3 (Superoxide dismutase 3): marker via orthology, IEA based on Sod1 (Rno)
- Spn53F (Serpin 53F): implicated via orthology, IEA based on Agt (Rno)
- HDAC6 (Histone deacetylase 6): implicated via orthology, IEA based on Hdac6 (Rno)
- nec (necrotic): implicated via orthology, IEA based on Agt (Rno)
- Spn47C (Serpin 47C): implicated via orthology, IEA based on Agt (Rno)
- sima (similar): marker via orthology, IEA based on Epas1 (Rno), Hif1a (Rno)
- Spn42Dd (Serpin 42Dd): implicated via orthology, IEA based on Agt (Rno)
- Spn27A (Serpin 27A): implicated via orthology, IEA based on Agt (Rno)
- Spn88Ea (Serpin 88Ea): implicated via orthology, IEA based on Agt (Rno)

Further genes annotated to more specific terms (39):
stg, shv, BicC, CG11760, DZIP1, mgl, Prip, dtr, rempA, kay, Cc2d2a, if, Akt, CG15923, twe, Acer, Alr, Eglp3, Stat92E, Mks1, TMEM216, Drip, wts, Ae2, cher,
Eglp2, Ptx1, Cyp4d20, Ance, niki, Cep290, nompB, Cyp4d21, Alg9, S6k, dnd, arr, wol, Eglp4

Disease: polycystic kidney disease
A cystic kidney disease that is characterized by the growth of fluid-filled cysts in the kidneys that reduces kidney function and may lead to kidney failure.
Identifier: DOID:0080322
Synonyms: polycystic kidney; polycystic kidney diseases; polycystic kidneys; polycystic renal disease; polycystic renal diseases
Parent terms: is a cystic kidney disease; is a Multiple Abnormalities
Child terms with annotated genes: Meckel syndrome 1 (1); Meckel syndrome 2 (2); Meckel syndrome 3 (1); Meckel syndrome 4 (1); Meckel syndrome 6 (1); autosomal recessive polycystic kidney disease (21); autosomal dominant polycystic kidney disease (22)
